Organism: Escherichia coli K-12
Source: Gene Ontology annotations
Aspect: biological process
Evidence codes: EXP inferred from experiment

Genes annotated directly (1):
- fadL: acts upstream of or within, EXP PMID:3286621; EXP PMID:356053

GO term: long-chain fatty acid transport
The directed movement of a long-chain fatty acid into, out of or within a cell, or between cells, by means of some agent such as a transporter or pore. A long-chain fatty acid has an aliphatic tail containing 13 to 22 carbons.
Identifier: GO:0015909
Parent terms: is a fatty acid transport
